Compound: Suvecaltamide
Species: Homo sapiens
Database: Probes & Drugs

Targets (5):
- CACNA1G (calcium voltage-gated channel subunit alpha1 G): modulator; drug target
- CACNA1I (calcium voltage-gated channel subunit alpha1 I): inhibitor; biochemical pActivity 8.82; cellular pActivity 8.44
- CACNA1H (calcium voltage-gated channel subunit alpha1 H): inhibitor; biochemical pActivity 8.09; cellular pActivity 8.09
- KCNH2 (potassium voltage-gated channel subfamily H member 2): cellular pActivity 5.23
- CNR2 (cannabinoid receptor 2): biochemical pActivity 5.27
